Unclassified racemases and epimerases (RAE-U)
Drosophila melanogaster, FlyBase gene groups

Identifier: FBgg0000816
Parent terms: subgroup of Racemases and epimerases (RAE)

Members (3):
- Amacr (Alpha-methylacyl-CoA racemase)
- Naxe (NAD(P)HX epimerase)
- Srr (Serine racemase)
